Gene set: Negative Regulation of Ubiquitin-Dependent Protein Catabolic Process (GO:2000059)
Species: Homo sapiens
Database: Enrichr library GO Biological Process 2026
Set type: genes annotated to a Gene Ontology biological process
Resource: http://www.geneontology.org/

Genes (51):
- CCAR2 (cell cycle and apoptosis regulator 2)
- PDCL3 (phosducin like 3)
- TTC36 (tetratricopeptide repeat domain 36)
- RPL11 (ribosomal protein L11)
- CDKN2A (cyclin dependent kinase inhibitor 2A)
- UCHL5 (ubiquitin C-terminal hydrolase L5)
- PHF20L1 (PHD finger protein 20 like 1)
- FHIT (fragile histidine triad diadenosine triphosphatase)
- HSP90AB1 (heat shock protein 90 alpha family class B member 1)
- RPL5 (ribosomal protein L5)
- USP5 (ubiquitin specific peptidase 5)
- PANO1 (proapoptotic nucleolar protein 1)
- CAMLG (calcium modulating ligand)
- N4BP1 (NEDD4 binding protein 1)
- BAG5 (BAG cochaperone 5)
- NOP53 (NOP53 ribosome biogenesis factor)
- WAC (WW domain containing adaptor with coiled-coil)
- HIPK2 (homeodomain interacting protein kinase 2)
- PARK7 (Parkinsonism associated deglycase)
- SGTA (small glutamine rich tetratricopeptide repeat co-chaperone alpha)
- KAT2B (lysine acetyltransferase 2B)
- OGT (O-linked N-acetylglucosamine (GlcNAc) transferase)
- USP38 (ubiquitin specific peptidase 38)
- RPL23 (ribosomal protein L23)
- TRIM39 (tripartite motif containing 39)
- TAF1 (TATA-box binding protein associated factor 1)
- CSNK2A1 (casein kinase 2 alpha 1)
- STK33 (serine/threonine kinase 33)
- RYBP (RING1 and YY1 binding protein)
- CSNK2A2 (casein kinase 2 alpha 2)
- MAP1A (microtubule associated protein 1A)
- RPS7 (ribosomal protein S7)
- QRICH2 (glutamine rich 2)
- USP7 (ubiquitin specific peptidase 7)
- DMWD (DM1 locus, WD repeat containing)
- USP26 (ubiquitin specific peptidase 26)
- CSNK2B (casein kinase 2 beta)
- UBXN1 (UBX domain protein 1)
- PML (PML nuclear body scaffold)
- WDR20 (WD repeat domain 20)
- TAF9 (TATA-box binding protein associated factor 9)
- CBX4 (chromobox 4)
- TLK2 (tousled like kinase 2)
- EIF3H (eukaryotic translation initiation factor 3 subunit H)
- USP14 (ubiquitin specific peptidase 14)
- HFE (homeostatic iron regulator)
- DDRGK1 (DDRGK domain containing 1)
- BAG6 (BAG cochaperone 6)
- USP9X (ubiquitin specific peptidase 9 X-linked)
- KLHL40 (kelch like family member 40)
- GIPC1 (GIPC PDZ domain containing family member 1)
